# abnormality of the epiphyses of the phalanges of the hand

Organism: Homo sapiens
Source: Harmonizome dataset HPO Gene-Disease Associations
Set type: phenotype
Association: gene-phenotype associations by mapping disease genes to disease phenotypes
Measurement: association by data aggregation

Abnormality of one or all of the epiphyses of the phalanges of the hand. Note that this includes the epiphysis of the 1st metacarpal. In contrast to the metacarpals 2-5, the first metacarpal is embryologically of phalangeal origin and as such equivalent to the proximal phalanges of the digits 2-5 (whereas the proximal phalanx of the thumb is equivalent to the middle phalanges of the other digits). (Human Phenotype Ontology, HP_0005920)

Genes (23):
- ATR (ATR checkpoint kinase)
- BMP2 (bone morphogenetic protein 2)
- BMPR1B (bone morphogenetic protein receptor type 1B)
- COL2A1 (collagen type II alpha 1 chain)
- DYM (dymeclin)
- EIF2AK3 (eukaryotic translation initiation factor 2 alpha kinase 3)
- ERCC6 (ERCC excision repair 6, chromatin remodeling factor)
- ERCC8 (ERCC excision repair 8, CSA ubiquitin ligase complex subunit)
- EVC (EvC ciliary complex subunit 1)
- EVC2 (EvC ciliary complex subunit 2)
- FGFR3 (fibroblast growth factor receptor 3)
- FLNA (filamin A)
- GDF5 (growth differentiation factor 5)
- IFT172 (intraflagellar transport 172)
- IHH (Indian hedgehog signaling molecule)
- MGP (matrix Gla protein)
- NPR2 (natriuretic peptide receptor 2)
- PRKAR1A (protein kinase cAMP-dependent type I regulatory subunit alpha)
- RAB23 (RAB23, member RAS oncogene family)
- RMRP (RNA component of mitochondrial RNA processing endoribonuclease)
- RUNX2 (RUNX family transcription factor 2)
- SRCAP (Snf2 related CREBBP activator protein)
- TRPS1 (transcriptional repressor GATA binding 1)

Link: http://compbio.charite.de/hpoweb/showterm?id=HP:0005920
